FSTL5 (Homo sapiens): relations recorded in curated interaction databases

FSTL5 interacts with PYCARD (IntAct/BioGRID) [PMID 24407287]; WBP4 (IntAct/BioGRID) [PMID 28514442, 33961781].